MNT (MAX network transcriptional repressor)
Homo sapiens, ChEA3 tissue library, innate immunity

Content: genes co-expressed with the factor in samples of this tissue

Co-expressed genes (300):
RNF44 PER1 ATG2A CIC LTB4R2 ATXN2L SF1 NRARP PLEKHM1P1 FOSB SETD1A MKNK2 HNRNPA1P49 BHLHE40 NR4A1 LENG8 TAMALIN MEF2D PRR12 CREBBP EP300 PKD1P1 KLF10 RARA USP36
TSPOAP1 RFX1 KMT2D MAPK8IP3 SRRM2 RELT SRCAP NBEAL2 SETD1B KCNC3 PITPNM1 NR4A2 MBD6 PBX2 HCFC1 MIDN MCL1 PRMT2IP RP11-958N24.1 AMPD2 ZFP36 ZNF628 TNRC18 PI4KAP2 POM121
ARID1A BRD4 SPEN GIGYF1 SF3A1 FAM193A KDM2A FBRSL1 MAP2K7 KMT2B MS4A4E TRIM8 ERMN TTLL3 JUND KLF4 CCDC88B PHF12 ATXN7 KDM6B NCOR2 RP11-206L10.2 CICP14 BICRA FBRS
MGRN1 HNRNPUL1 CSNK1G2 RCOR1 PKD1P6 MZF1 RP11-271K11.1 POM121C DNAH1 ZNF609 RP11-291L22.9 GZF1 TSHZ1 PACS1 RP11-253I19.4 CXCR4 FOXJ2 LRP5L TRAK1 RP11-274B21.2 PDPK2P GRK2 TRIB1 R3HDM2 FBXO41
LRCH4 CAMTA2 ARHGEF1 ERF MED12 RAVER1 RBM33 DNHD1 SPOPL GTF2IP12 IRF2BP2 TAF4 EIF2AK4 TYK2 ZNF592 QRICH1 TRMT6 ZBTB7A RASGRP2 EP400 EGR1 AP000347.2 GTF2IP20 SIN3B DDX39B
MSLN MYADM GP6 TET3 GTF2IP13 ENHO FAM157A STIM2 SLC35E1 ZXDC RGS17P1 SH2B1 REXO1 ZNF384 RP11-384K6.6 FCHO1 GNAQ GPATCH8 SYMPK FAM193B TMC8 SEMA3F SRRM1 PLCB2 NPIPB5
PHACTR1 AKNA AC125232.1 FMNL1 HIP1 ATP2A3 AC141586.5 PRRC2A JOSD1 MSL2 LDLRAD2 CCDC88C U2AF2 AC009065.1 SH3BP2 RDH13 JMJD1C ISL2 C17orf107 RBM38 WDTC1 ATP11A CABIN1 SLC26A1 NFIC
ZNF331 HAPSTR1 SEC16A CSNK1D CH507-42P11.8 SYTL1 MAML3 GIT1 NSD1 RP11-379K17.9 FBXW4P1 QTGAL SIK1 PER2 RREB1 CNOT3 SH2B3 ZNF516 FAM229A HIC2 RPL32P1 ADGRG3 TSC2 UBALD1 SLC4A3
PTPN23 AKAP13 SUGP2 MLXIP IRS2 CFAP144P2 AC021876.4 PROSER3 KMT2C MT-ND1 TRERF1 CCNL1 CC2D1A RP11-274B21.4 SAMD4B CMIP PPAN-P2RY11 PPP1R9B MT-ND2 ZMIZ2 LRRFIP1 PLCXD1 CICP16 HIC1 MICAL2
TENT4B SAMD10 CPSF1 IQSEC1 PRDX3P1 S1PR3 MYLIP STRN4 MOB3A H1-10 ZNF236 CIZ1 LA16C-431H6.6 DIAPH1 TSSK4 BRD2 ZNF621 HNRNPA1P68 PRDM15 RP1-85D24.3 RAI1 ANKRD13D KDM5C MLLT10 SLC9A1
SNAPC4 SULF2 RAB11FIP1 CLK1 ADNP2 SF3A2 PI4KA RP11-802O23.4 RRN3P2 TLE3 ACTN4 GATAD2B ZNF839 SREBF2 MTATP6P1 RGL4 RP13-228J13.6 DOCK5 CHERP YY1 SFSWAP PELI2 FOS ARID3B NDOR1
ULK1 CCDC85C ARID1B CASP9 SYVN1 TRIM41 CLASRP RP11-1212A22.1 ICOSLG ATXN2 CLEC16A ZBTB7B ATP5MC1P1 CSAD RAVER2 WDFY2 SMG1P7 WASH5P DAZAP1 NKTR FOXN3 CHMP1B MCTP2 PTPRE CHD1
